# PC(18:4(6Z,9Z,12Z,15Z)/15:0)

Organism: Homo sapiens
Source: Harmonizome dataset HMDB Metabolites of Enzymes
Set type: metabolite
Association: protein-metabolite associations by manual literature curation
Measurement: association by literature curation

Genes (77):
ABCB4, APOA5, ARFGAP1, ATP10A, ATP10B, ATP10D, ATP11A, ATP11B, ATP11C, ATP8A1, ATP8A2, ATP8B1, ATP8B2, ATP8B3, ATP8B4, ATP9A, BDH1, CEPT1, CHKA, CHPT1, CLC, LCAT, LPCAT1, LPCAT2, LPCAT3,
LRAT, LYPLA1, LYPLA2, MOGAT2, PCTP, PCYT1A, PCYT1B, PEBP1, PEBP4, PEMT, PITPNA, PITPNB, PITPNM1, PITPNM2, PITPNM3, PLA2G10, PLA2G12A, PLA2G12B, PLA2G15, PLA2G1B, PLA2G2A, PLA2G2C, PLA2G2D, PLA2G2E, PLA2G2F,
PLA2G3, PLA2G4A, PLA2G4B, PLA2G4C, PLA2G4D, PLA2G4E, PLA2G4F, PLA2G5, PLA2G6, PLB1, PLCD3, PLD1, PLD2, PLD3, PLD4, PLD6, PLSCR1, PLSCR2, PLSCR3, PLSCR4, PLSCR5, PLTP, PNPLA6, PTDSS1, SCGB1A1,
SGMS1, SGMS2

Link: http://www.hmdb.ca/metabolites/HMDB08231
